# ubiquitin-like protein ligase binding

Organism: Bos taurus
Source: Gene Ontology annotations
Aspect: molecular function
Evidence codes: IBA biological aspect of ancestor; IEA electronic annotation; ISS sequence or structural similarity

Binding to a ubiquitin-like protein ligase, such as ubiquitin-ligase.

Genes annotated directly (2):
- DDRGK1 (DDRGK domain containing 1): enables, IEA; ISS; IBA
- PARP9 (poly(ADP-ribose) polymerase family member 9): enables, IBA; IEA

Genes annotated directly: enables, IBA (7):
- A0A3Q1M2W5
- A0A3Q1M9G8
- SUMO3 (small ubiquitin like modifier 3)
- LOC112445052 (small ubiquitin-related modifier 2-like)
- LOC101906855 (small ubiquitin-related modifier 1-like)
- SUMO1 (small ubiquitin like modifier 1)
- SUMO2 (small ubiquitin like modifier 2)

Genes annotated directly: enables, IEA (12):
STAM, JUN, PRR7, PTPRN, VCP, DTX3L, CEBPB, TLR3, STAT2, CDK5RAP3, USP13, TRIP4

Further genes annotated to more specific terms (147):
- CASC3 (CASC3 exon junction complex subunit)
- RPL23 (ribosomal protein L23)
- CUL3 (cullin 3)
- RTN4 (reticulon 4)
- RELA (RELA proto-oncogene, NF-kB subunit)
- WRAP53 (WD repeat containing antisense to TP53)
- ACVR1B (activin A receptor type 1B)
- CKB (creatine kinase B)
- UBXN1 (UBX domain protein 1)
- SLF2 (SMC5-SMC6 complex localization factor 2)
- ERLIN2 (ER lipid raft associated 2)
- FAF1 (Fas associated factor 1)
- DNM1L (dynamin 1 like)
- USP25 (ubiquitin specific peptidase 25)
- SMAD3 (SMAD family member 3)
- LIMK1 (LIM domain kinase 1)
- MC1R (melanocortin 1 receptor)
- G5E5H5
- RIPK1 (receptor interacting serine/threonine kinase 1)
- SLF1 (SMC5-SMC6 complex localization factor 1)
- CACYBP (calcyclin binding protein)
- TRAF5 (TNF receptor associated factor 5)
- CD40 (CD40 molecule)
- RNF20 (ring finger protein 20)
- UBOX5 (U-box domain containing 5)
- ANKRA2 (ankyrin repeat family A member 2)
- CXCR4 (C-X-C motif chemokine receptor 4)
- KCNQ1 (potassium voltage-gated channel subfamily Q member 1)
- WFS1 (wolframin ER transmembrane glycoprotein)
- CBS (cystathionine beta-synthase)
- TUBA1B (tubulin, alpha 1b)
- ERLIN1 (ER lipid raft associated 1)
- RB1 (RB transcriptional corepressor 1)
- MAP1LC3B (microtubule associated protein 1 light chain 3 beta)
- HSPA5 (heat shock protein family A (Hsp70) member 5)
- HAPSTR1 (HUWE1 associated protein modifying stress responses)
- NEK6 (NIMA related kinase 6)
- UBE2J1 (ubiquitin conjugating enzyme E2 J1)
- LRPPRC (leucine rich pentatricopeptide repeat containing)
- SMAD1 (SMAD family member 1)
- PACRG (parkin coregulated)
- FANCL (FA complementation group L)
- TRIM28 (tripartite motif containing 28)
- BRCA1 (BRCA1 DNA repair associated)
- RNF31 (ring finger protein 31)
- SHPRH (SNF2 histone linker PHD RING helicase)
- TUBB (tubulin beta class I)
- FBXW7 (F-box and WD repeat domain containing 7)
- SMAD2 (SMAD family member 2)
- DERL1 (derlin 1)
- TRAF2 (TNF receptor associated factor 2)
- IKBKE (inhibitor of nuclear factor kappa B kinase subunit epsilon)
- SMAD5 (SMAD family member 5)
- AXIN1 (axin 1)
- MC4R (melanocortin 4 receptor)
- TRIB2 (tribbles pseudokinase 2)
- EGFR (epidermal growth factor receptor)
- FHIT (fragile histidine triad diadenosine triphosphatase)
- PIAS1 (protein inhibitor of activated STAT 1)
- DET1 (DET1 partner of COP1 E3 ubiquitin ligase)
- XRCC5 (X-ray repair cross complementing 5)
- PRKAR2A (protein kinase cAMP-dependent type II regulatory subunit alpha)
- BLZF1 (basic leucine zipper nuclear factor 1)
- BAG6 (BAG cochaperone 6)
- ATXN3 (ataxin 3)
- LOC786363 (tumor susceptibility gene 101 protein)
- GABARAPL1 (GABA type A receptor associated protein like 1)
- GABARAPL2 (GABA type A receptor associated protein like 2)
- FATE1 (fetal and adult testis expressed 1)
- PML (PML nuclear body scaffold)
- CRK (CRK proto-oncogene, adaptor protein)
- BAG5 (BAG cochaperone 5)
- NKD2 (NKD inhibitor of WNT signaling pathway 2)
- PER1 (period circadian regulator 1)
- EGR2 (early growth response 2)
- CUL5 (cullin 5)
- UBE2W (ubiquitin conjugating enzyme E2 W)
- ACTG1 (actin gamma 1)
- DAZAP2 (DAZ associated protein 2)
- YWHAZ (tyrosine 3-monooxygenase/tryptophan 5-monooxygenase activation protein zeta)
- CCT2 (chaperonin containing TCP1 subunit 2)
- RHOBTB3 (Rho related BTB domain containing 3)
- MDM2 (MDM2 proto-oncogene)
- CUL9 (cullin 9)
- HM13 (histocompatibility minor 13)
- TCP1 (t-complex 1)
- KCNH2 (potassium voltage-gated channel subfamily H member 2)
- HSPA9 (heat shock protein family A (Hsp70) member 9)
- BAG1 (BAG cochaperone 1)
- UBE2A (ubiquitin conjugating enzyme E2 A)
- CUL4B (cullin 4B)
- PSMD1 (proteasome 26S subunit, non-ATPase 1)
- NGFR (nerve growth factor receptor)
- LAPTM5 (lysosomal protein transmembrane 5)
- PRR5L (proline rich 5 like)
- TRIB3 (tribbles pseudokinase 3)
- ARRB2 (arrestin beta 2)
- A0AAF6Z7L1
- HSPA1L (heat shock 70kDa protein 1-like)
- FZD6 (frizzled class receptor 6)
- LOC112446327 (cullin-1-like)
- RNF186 (ring finger protein 186)
- DAXX (death domain associated protein)
- PIAS4 (protein inhibitor of activated STAT 4)
- AXIN2 (axin 2)
- SCN5A (sodium voltage-gated channel alpha subunit 5)
- CAMLG (calcium modulating ligand)
- SCAMP3 (secretory carrier membrane protein 3)
- DIO2 (iodothyronine deiodinase 2)
- UBXN7 (UBX domain protein 7)
- MAP1LC3A (microtubule associated protein 1 light chain 3 alpha)
- GLMN (glomulin, FKBP associated protein)
- NAE1 (NEDD8 activating enzyme E1 subunit 1)
- KDM4A (lysine demethylase 4A)
- SLC67A1 (solute carrier family 67 member 1)
- SMAD7 (SMAD family member 7)
- CCDC50 (coiled-coil domain containing 50)
- UBE2K (ubiquitin conjugating enzyme E2 K)
- MUL1 (mitochondrial E3 ubiquitin protein ligase 1)
- CDKN1A (cyclin dependent kinase inhibitor 1A)
- PRKAR2B (protein kinase cAMP-dependent type II regulatory subunit beta)
- RNF34 (ring finger protein 34)
- NLK (nemo like kinase)
- CUL2 (cullin 2)
- CUL4A (cullin 4A)
- JKAMP (JNK1/MAPK8 associated membrane protein)
- RNF40 (ring finger protein 40)
- FZD5 (frizzled class receptor 5)
- GABARAP (GABA type A receptor-associated protein)
- STING1 (stimulator of interferon response cGAMP interactor 1)
- CHEK2 (checkpoint kinase 2)
- PDLIM2 (PDZ and LIM domain 2)
- RAD18 (RAD18 E3 ubiquitin protein ligase)
- UQCRC1 (ubiquinol-cytochrome c reductase core protein 1)
- NFE2L2 (NFE2 like bZIP transcription factor 2)
- AMBRA1 (autophagy and beclin 1 regulator 1)
- GSK3B (glycogen synthase kinase 3 beta)
- ARRDC1 (arrestin domain containing 1)
- HDAC6 (histone deacetylase 6)
- HIF1A (hypoxia inducible factor 1 subunit alpha)
- HLTF (helicase like transcription factor)
- CACUL1 (CDK2 associated cullin domain 1)
- PRKAR1A (protein kinase cAMP-dependent type I regulatory subunit alpha)
- SPOP (speckle type BTB/POZ protein)
- SMG5 (SMG5 nonsense mediated mRNA decay factor)
- CLU (clusterin)
- CUL1 (cullin 1)

Identifier: GO:0044389
Synonyms: E3 protein ligase binding; small conjugating protein ligase binding
Parent terms: is a enzyme binding
Child terms with annotated genes: ubiquitin protein ligase binding (152)
